Organism: Homo sapiens
Source: Harmonizome dataset GO Molecular Function Annotations
Set type: molecular function
Association: gene-molecular function associations from curated gene annotations
Measurement: association by literature curation

Genes (9):
EGFR, ERBB2, ERBB4, INSR, KDR, KIT, LYN, SYK, TYRO3

Gene list: receptor signaling protein tyrosine kinase activity
Conveys a signal from an upstream receptor or intracellular signal transducer by catalysis of the reaction: ATP + a protein-L-tyrosine = ADP + a protein-L-tyrosine phosphate. (Gene Ontology, GO_0004716)
Link: http://amigo.geneontology.org/amigo/term/GO:0004716
